Organism: Mus musculus
Source: MSigDB 2026.2.Mm, GO biological process

Members (14):
Calm2, Gjc1, Irx3, Pde4d, Calm1, Gjd3, Sri, Slc8a1, Cav1, Calm3, Gja5, Hrc, Tbx5, Gja1

Gene set: GOBP_CELL_COMMUNICATION_BY_ELECTRICAL_COUPLING_INVOLVED_IN_CARDIAC_CONDUCTION
cell communication by electrical coupling involved in cardiac conduction
Exact source: GO:0086064
